Primary Cutaneous Anaplastic Large Cell Lymphoma
Homo sapiens, Harmonizome dataset DisGeNET Gene-Disease Associations

Link: https://www.disgenet.org/browser/0/1/0/C1301362
Set type: disease
Association: gene-disease associations curated from genetic association studies
Measurement: genetic association by data aggregation from genome-wide association and other genetic association studies

Genes (24):
ACSBG1, ACVRL1, ALK, BCL2, CCND1, CCR8, CDKN1A, FOXP3, ID2, IRF4, JUNB, MUC1, NPM1, RAPH1, SATB1, SLC12A9, SLPI, SMUG1, SOCS3, TNFRSF8, TOX, TSPYL2, TYK2, ZAP70
